Organism: Gallus gallus
Source: Gene Ontology annotations
Aspect: biological process
Evidence codes: IBA biological aspect of ancestor; IEA electronic annotation

Genes annotated directly (6):
- CRNKL1 (crooked neck pre-mRNA splicing factor 1): involved in, IBA; IEA
- SCAF11 (SR-related CTD-associated factor 11): involved in, IBA; IEA
- SF3B1 (splicing factor 3b subunit 1): involved in, IEA; IBA
- SRPK1 (SRSF protein kinase 1): involved in, IBA
- SRPK2 (SRSF protein kinase 2): involved in, IBA; IEA
- USP39 (ubiquitin specific peptidase 39): involved in, IEA; IBA

Genes annotated directly: involved in, IEA (5):
- GEMIN2 (gem nuclear organelle associated protein 2)
- PRPF19 (pre-mRNA processing factor 19)
- RBM10 (RNA binding motif protein 10)
- RSRP1 (arginine and serine rich protein 1)
- ZRSR2 (zinc finger CCCH-type, RNA binding motif and serine/arginine rich 2)

Further genes annotated to more specific terms (26):
CELF5, SF3A1, CELF4, SLU7, CELF2, LOC121107541, LUC7L, SFSWAP, LUC7L3, DDX42, YTHDC1, SNRPC, SF3A2, SRSF6, SRSF10, LUC7L2, SETX, KHDC4, CELF3, ISY1, FAM179B, SRSF1, PSIP1, HTATSF1, CELF1,
CELF6

GO term: spliceosomal complex assembly
The aggregation, arrangement and bonding together of a spliceosomal complex, a ribonucleoprotein apparatus that catalyzes nuclear mRNA splicing via transesterification reactions.
Identifier: GO:0000245
Parent terms: is a protein-RNA complex assembly; part of mRNA splicing, via spliceosome
Child terms with annotated genes: mRNA splice site recognition (22); U2-type prespliceosome assembly (4)
